Organism: Homo sapiens
Source: Harmonizome dataset GO Biological Process Annotations 2025
Set type: biological process
Association: gene-biological process associations from curated gene annotations
Measurement: association by literature curation

Genes (14):
- N4BP2L2 (NEDD4 binding protein 2 like 2)
- YTHDF2 (YTH N6-methyladenosine RNA binding protein F2)
- ITCH (itchy E3 ubiquitin protein ligase)
- EIF2AK2 (eukaryotic translation initiation factor 2 alpha kinase 2)
- KAT5 (lysine acetyltransferase 5)
- TCF15 (transcription factor 15)
- METTL3 (methyltransferase 3, N6-adenosine-methyltransferase complex catalytic subunit)
- PUS7 (pseudouridine synthase 7)
- CCM2 (CCM2 scaffold protein)
- SETD1A (SET domain containing 1A, histone lysine methyltransferase)
- FOXC1 (forkhead box C1)
- ABL1 (ABL proto-oncogene 1, non-receptor tyrosine kinase)
- PRKDC (protein kinase, DNA-activated, catalytic subunit)
- TMSB4X (thymosin beta 4 X-linked)

Set: regulation of hematopoietic stem cell differentiation
Any process that modulates the frequency, rate or extent of hematopoietic stem cell differentiation. (Gene Ontology, GO_1902036)
Link: http://amigo.geneontology.org/amigo/term/GO:1902036
